Graves' disease
Drosophila melanogaster, Alliance of Genome Resources disease annotations

An autoimmune disease of endocrine system that involves production of excessive amount of thyroid hormones, located in thyroid gland.

Identifier: DOID:12361
Synonyms: autoimmune hyperthyroidism; Basedow's disease; Basedow disease; Basedows disease; exophthalmic goiter; exophthalmic goiters
Parent terms: is a autoimmune disease of endocrine system; is a goiter; is a hyperthyroidism; is a orbital disease
Child terms with annotated genes: Graves ophthalmopathy (7)
Evidence codes: IEA electronic annotation

Associated genes (16):
- Ogg1 (8-oxoguanine DNA glycosylase): implicated via orthology, IEA based on OGG1 (Hsa)
- mys (myospheroid): marker via orthology, IEA based on ITGB3 (Hsa)
- CG7560 (uncharacterized protein): implicated via orthology, IEA based on MTHFR (Hsa)
- Lgr1 (Leucine-rich repeat-containing G protein-coupled receptor 1): implicated via orthology, IEA based on TSHR (Hsa)
- Octbeta3R (Octopamine beta3 receptor): implicated via orthology, IEA based on ADRB2 (Hsa)
- Hr96 (Hormone receptor-like in 96): implicated via orthology, IEA based on VDR (Hsa)
- InR (Insulin-like receptor): marker via orthology, IEA based on IGF1R (Hsa)
- p53 (p53): implicated via orthology, IEA based on TP53 (Hsa)
- Spn28Dc (Serpin 28Dc): implicated via orthology, IEA based on SERPINE1 (Hsa)
- DPCoAC (Dephosphocoenzyme A carrier): implicated via orthology, IEA based on LEU5 (Sce)
- CatB (Catalase B): marker via orthology, IEA based on CAT (Hsa)
- Fkbp12 (FK506-binding protein 12kD): implicated via orthology, IEA based on FKBP1B (Hsa)
- spo (spook): implicated via orthology, IEA based on CYP1A1 (Hsa)
- Octbeta2R (Octopamine beta2 receptor): implicated via orthology, IEA based on ADRB2 (Hsa)
- Cat (Catalase): marker via orthology, IEA based on CAT (Hsa)
- spok (spookier): implicated via orthology, IEA based on CYP1A1 (Hsa)

Further genes annotated to more specific terms (3):
- CAH1 (Carbonic anhydrase 1)
- CAH3 (Carbonic anhydrase 3)
- unc-104 (uncoordinated-104)
